# Benign neoplasm of ovary

Organism: Homo sapiens
Source: Enrichr library PheWeb 2019
Set type: genes mapped to variants associated with a trait
Resource: http://pheweb.sph.umich.edu/

Genes (22):
- C1orf185 (chromosome 1 open reading frame 185)
- POLA1 (DNA polymerase alpha 1, catalytic subunit)
- CNPY1 (canopy FGF signaling regulator 1)
- FRMPD4 (FERM and PDZ domain containing 4)
- ZFP64 (ZFP64 zinc finger protein)
- NAF1 (nuclear assembly factor 1 ribonucleoprotein)
- ARHGEF10L (Rho guanine nucleotide exchange factor 10 like)
- GPR75-ASB3 (GPR75-ASB3 readthrough)
- TMEM200B (transmembrane protein 200B)
- NR4A2 (nuclear receptor subfamily 4 group A member 2)
- BTBD3 (BTB domain containing 3)
- CCBE1 (collagen and calcium binding EGF domains 1)
- KANK4 (KN motif and ankyrin repeat domains 4)
- PCYT1B (phosphate cytidylyltransferase 1B, choline)
- ADRA1D (adrenoceptor alpha 1D)
- TLE1 (TLE family member 1, transcriptional corepressor)
- IRX2 (iroquois homeobox 2)
- DMD (dystrophin)
- FSTL4 (follistatin like 4)
- RGS3 (regulator of G protein signaling 3)
- PRNP (prion protein (Kanno blood group))
- EPB41 (erythrocyte membrane protein band 4.1)
